# Fibrolamellar Hepatocellular Carcinoma

Organism: Homo sapiens
Source: Enrichr library DisGeNET
Set type: genes associated with a disease
Resource: https://www.disgenet.org

Genes (20):
BRD2, CALCA, EGFR, TPT1, CD68, PRKCA, ERBB2, NR0B2, PRKACA, RASSF1, IGF2BP1, PCSK1, NFYA, TP53, DNAJB1, NTS, CYP2B6, APC, CDH1, CCND1
